Gene list: COV434-ovary
Species: Homo sapiens
Database: Enrichr library Achilles fitness
Set type: genes whose shRNA knockdown changes the fitness of a cancer cell line more than in other lines
Resource: http://www.broadinstitute.org/achilles

Fitness increased (64):
ACYP1 ADAMTS3 ADD1 AGTR1 ANXA1 ARHGAP39 ARID1B ATP2A2 AUP1 CEACAM1 COPB2 COPZ1 CYB561 CYP3A4 EEF1A1 ENSA EPX ERBIN FCRL5 FOXM1 HAUS1 HMOX2 IFT27 INSM2 LIPH
LONP1 LYZL1 MED14 MED4 MITF NDUFB9 NDUFC2-KCTD14 NUP93 OIP5 OTUD7A PFAS PHKG1 PI4KA PI4KAP1 PI4KAP2 POLR2A POLR2G PPP1R12A PRG3 PSMC3 RAB31 RGS9 RNF217 RPGRIP1 SLC4A9
SMARCE1 SNAPIN SULT1C4 SUPT16H TAS1R2 TP53 USP34 ZFP64 ZNF12 ZNF138 ZNF43 ZNF708 ZNF728 ZRANB1

Fitness decreased (74):
- SPATS2L (spermatogenesis associated serine rich 2 like)
- CCND3 (cyclin D3)
- SLC6A16 (solute carrier family 6 member 16)
- EPHB1 (EPH receptor B1)
- PDCD1 (programmed cell death 1)
- MAB21L2 (mab-21 like 2)
- EP300 (EP300 lysine acetyltransferase)
- CD151 (CD151 molecule (Raph blood group))
- CENPF (centromere protein F)
- ATCAY (ATCAY kinesin light chain interacting caytaxin)
- LILRA3 (leukocyte immunoglobulin like receptor A3)
- ECI2 (enoyl-CoA delta isomerase 2)
- WT1 (WT1 transcription factor)
- TGIF2 (TGFB induced factor homeobox 2)
- PSME1 (proteasome activator subunit 1)
- ZNF236 (zinc finger protein 236)
- CYP2R1 (cytochrome P450 family 2 subfamily R member 1)
- RAB33A (RAB33A, member RAS oncogene family)
- BPTF (bromodomain PHD finger transcription factor)
- CHRNB2 (cholinergic receptor nicotinic beta 2 subunit)
- TIPRL (TOR signaling pathway regulator)
- AHCYL1 (adenosylhomocysteinase like 1)
- CHRNA1 (cholinergic receptor nicotinic alpha 1 subunit)
- CLK3 (CDC like kinase 3)
- SUZ12 (SUZ12 polycomb repressive complex 2 subunit)
- MICU1 (mitochondrial calcium uptake 1)
- SEC24D (SEC24 homolog D, COPII component)
- MDM4 (MDM4 regulator of p53)
- TBC1D8B (TBC1 domain family member 8B)
- GLT8D1 (glycosyltransferase 8 domain containing 1)
- SLC22A12 (solute carrier family 22 member 12)
- CNNM4 (cyclin and CBS domain divalent metal cation transport mediator 4)
- ST8SIA2 (ST8 alpha-N-acetyl-neuraminide alpha-2,8-sialyltransferase 2)
- USF2 (upstream transcription factor 2, c-fos interacting)
- WDR83 (WD repeat domain 83)
- PRDX1 (peroxiredoxin 1)
- HNF4G (hepatocyte nuclear factor 4 gamma)
- TCN2 (transcobalamin 2)
- ZNF234 (zinc finger protein 234)
- NAA25 (N-alpha-acetyltransferase 25, NatB auxiliary subunit)
- PLSCR4 (phospholipid scramblase 4)
- TAOK1 (TAO kinase 1)
- SLIT2 (slit guidance ligand 2)
- AFF4 (ALF transcription elongation factor 4)
- UBE3B (ubiquitin protein ligase E3B)
- LOC652119
- ITGB3BP (integrin subunit beta 3 binding protein)
- CHRNA3 (cholinergic receptor nicotinic alpha 3 subunit)
- CD248 (CD248 molecule)
- UBL4B (ubiquitin like 4B)
- MYCBP2 (MYC binding protein 2)
- H2AZ1 (H2A.Z variant histone 1)
- GPRC5C (G protein-coupled receptor class C group 5 member C)
- UBE2D3 (ubiquitin conjugating enzyme E2 D3)
- LGSN (lengsin, lens protein with glutamine synthetase domain)
- MRPL38 (mitochondrial ribosomal protein L38)
- MTREX (Mtr4 exosome RNA helicase)
- UTP4 (UTP4 small subunit processome component)
- DCP1A (decapping mRNA 1A)
- ADAMTS1 (ADAM metallopeptidase with thrombospondin type 1 motif 1)
- UBE2I (ubiquitin conjugating enzyme E2 I)
- CDKN1C (cyclin dependent kinase inhibitor 1C)
- CLDN14 (claudin 14)
- GPR15 (G protein-coupled receptor 15)
- RNASE8 (ribonuclease A family member 8)
- KRR1 (KRR1 small subunit processome component)
- CLN8 (CLN8 transmembrane ER and ERGIC protein)
- ANXA4 (annexin A4)
- FADS6 (fatty acid desaturase 6)
- PSMA7 (proteasome 20S subunit alpha 7)
- PRPF3 (pre-mRNA processing factor 3)
- EZH2 (enhancer of zeste 2 polycomb repressive complex 2 subunit)
- CYC1 (cytochrome c1)
- DMRT3 (doublesex and mab-3 related transcription factor 3)
